# Ghosal hematodiaphyseal syndrome

Organism: Danio rerio
Source: Alliance of Genome Resources disease annotations
Evidence codes: IEA electronic annotation

A syndrome characterized by increased bone density with predominant diaphyseal involvement and aregenerative corticosteroid-sensitive anemia that has material basis in homozygous or compound heterozygous mutation in TBXAS1 on chromosome 7q34.

Associated genes (1):
- tbxas1 (thromboxane A synthase 1 (platelet)): implicated via orthology, IEA based on TBXAS1 (Hsa)

Identifier: DOID:0112251
Synonyms: diaphyseal dysplasia-anemia syndrome; GHDD; Ghosal Hematodiaphyseal Dysplasia; Ghosal Syndrome; TBXAS1-RELATED CONDITION
Parent terms: is a autosomal recessive disease; is a syndrome; is a osteochondrodysplasia; is a Refractory Anemia
